Organism: Danio rerio
Source: FishEnrichr library Phenotype GeneRIF Predicted zscore
Set type: genes predicted for the term from their co-expression with genes already linked to it

Genes (106):
uhrf1, myh9a, chd7, ncapd2, buc, ca15b, aspm, ofd1, tnpo2a, znf574, arf1, dock1, ssrp1a, rrm2, snu13b, jmjd6, bmb, porcnl, unga, nanog, ddx39ab, plcg1, pak4, ahctf1, irag2,
smad2, sox19b, wdr43, itpr3, mid1ip1l, prmt6, dtl, plxnb2a.1, aurkb, bmp15, cdc25b, gna13b, mylipa, st14a, cnp, pard6gb, elavl2, fgfr1a, ttk, mtrex, nucleolin, rac1a, vangl2, dnmt1, desi2,
sox11b, slc25a25a, plk1, eomesa, ctnna1, cdk2, aurka, kif11, cdc6, gspt1l, pwp2h, ncaph, sass6, caprin2, med24, racgap1, mkks, top2a, esco2, brca2, dvl2, ajuba, flii, gdf3, hcfc1a,
epb41l5, ninl, nus1, sall4, urb2, lnx2b, tjp3, rad21a, cnot8, smarca4a, rarab, tbp, rbpja, cyp11a1.1, acvr2ba, epcam, rab8a, hmmr, cdt1, ctnnb2, ror2, smad5, ezh2, axin1, prim1,
cdh1, ruvbl1, wnt8a, ambra1b, ctcf, tmprss4a

Gene set: DNA methylation on cytosine
